# cytochrome complex assembly

Organism: Saccharomyces cerevisiae S288C
Source: Gene Ontology annotations
Aspect: biological process
Evidence codes: IDA direct assay; IMP mutant phenotype

The aggregation, arrangement and bonding together of a cytochrome complex. A cytochrome complex is a protein complex in which at least one of the proteins is a cytochrome, i.e. a heme-containing protein involved in catalysis of redox reactions.

Genes annotated directly (1):
- CBT1 (Cbt1p): involved in, IDA PMID:9339340; IMP PMID:9339340

Further genes annotated to more specific terms (48):
COX17, ISA2, MRPL35, QCR9, PET122, FMP32, SSC1, PET111, COA1, CYT2, SHY1, CBP4, PET100, RCF1, CBP6, FMP10, FMP25, COA3, COA6, QCR7, COX4, COX14, MSS51, CYC2, CYC3,
CMC2, COX16, RCF2, COX23, COA4, COX11, SCO1, CBS1, COX18, BCS1, COX12, MRP7, COX20, PET309, COX19, COI1, COA2, MZM1, CBP3, PET117, PET191, SCO2, CMC1

Identifier: GO:0017004
Parent terms: is a protein-containing complex assembly
Child terms with annotated genes: respiratory chain complex IV assembly (34); respiratory chain complex III assembly (12); cytochrome c-heme linkage (3)
